Organism: Homo sapiens
Source: Harmonizome dataset JASPAR Predicted Human Transcription Factor Targets 2025
Set type: transcription factor
Association: target gene-transcription factor associations predicted using known transcription factor binding site motifs
Measurement: association by computational motif search

Genes (1674):
AKAP17A, H4C15, SLC39A13-AS1, OPN1MW3, TNFRSF8, CHGA, RSL24D1, H3C7, ICE1, GYPE, CYP7A1, GLMN, CXCL10, KCNJ13, TSPAN13, MARCHF7, MKRN2OS, GPR18, OR6N1, SCN3A, OR4C45, PIBF1, TVP23C-CDRT4, MRGPRX4, WDR49,
TAF1B, RYBP, ILF2, TNIP3, H2BC4, LRRC69, CHURC1-FNTB, CYTIP, TOX4, GPHRA, PKD2L2, IL18RAP, DEFB126, YIPF4, KIAA0408, SLC16A9, PTPRM, KIF4B, SELENOP, KBTBD2, TIMD4, LIPJ, FMO4, CYP3A7-CYP3A51P, CADPS2,
GLIPR1L2, EVI5, EHHADH, MPP2, CLEC9A, OR2T6, PDHX, FCGR1A, AKAP1, TFEC, PSMG4, EXOC1, ZFAND6, AICDA, TRIM51G, CLEC1B, PCDHGA12, PLXNA4, GPR45, IGSF9, ARHGEF7, PDRG1, PSMA7, GNL3, SLC24A4,
PCDHGA9, GLRX5, TRIM49D2, TMEM74, SLC27A2, NUF2, MPZ, MYCT1, OR4F3, ST3GAL4, SYT14, OR1Q1, AGAP9, MSR1, PFKP, POLR3B, DMAP1, ELAVL2, SUMO4, AATF, ZPBP, FUT9, TUBAL3, RAB2B, HYAL4,
TMPRSS11F, JAK2, ANGPTL3, OVCH2, RASSF6, OR5AR1, GPR21, OR6C6, SEPTIN14, STRIT1, CTSV, DUSP28, OTX1, OR8S1, NAPG, HSD3B2, LRRTM3, CPAMD8, PRPSAP2, PHB1, H3-3A, RMND1, ACR, DCPH1, PLGLB2,
CENPE, TRIM72, PCMTD2, BZW1, UBA5, MMP12, OR52A1, ZNF681, TSPAN6, SPATA9, INVS, KCTD6, OR4K14, FGB, DNTT, GMNN, C1QB, PNKD, USP40, CALCRL, TFAP2D, OR2T10, TRDN, MYH1, LOC107985101,
OR10J1, KIFAP3, OR5AS1, OR2G6, RHOF, DYRK1A, DTD1, HEMK2, ZC3HC1, PM20D1, ANKRD44, SRFBP1, COQ10B, KIT, PCDHA10, ABI3BP, TUBB2B, RBM46, MIURF, CLRN3, THEMIS, PRL, INPP1, OR4K13, GLYATL3,
TRPM8, MMP10, MYL1, OR2G2, SENP6, OR4F15, VTA1, FIG4, GYG1, OR4A15, CST9, CLK4, DNAAF19, NPRL3, NANOS1, PDE6H, GULP1, STS, IGSF6, TBCE, MRPS9, OR13A1, ARGFX, RNASE3, GMNC,
EHBP1L1, TMEM244, IL5, SCHIP1, DAW1, TCEANC, CEACAM21, PRKCH, NPIPB3, NPIPB4, TAFA4, CNEP1R1, AFDN, ASIC5, SGK1, SESN3, PINX1, FGGY, CAPZA3, ERMN, ZNF214, USP30, BSPRY, IFIT2, PLCZ1,
ITGA1, INSL5, PSKH2, ABCA10, PELO, SP9, BPHL, CORO7-PAM16, CCDC157, ANKRD37, PDIA6, BRIX1, ETV3L, KCTD18, NAALADL2, EPHX4, AKR1C8, COL5A2, DDX60L, PRPS1L1, STX19, OTP, OR2C3, FLRT3, SREK1,
OR2F1, MECR, ANGPTL1, XCL2, NOL6, IL1RAPL1, ANO5, NANOG, SPHK2, TRIM64, RPL18, LZTS1, AP5M1, VDAC3, IGSF5, KRTAP2-2, NEDD1, UGT3A1, DCAF8L2, MAVS, EIF4EBP2, FGF7, VLDLR, ITIH2, OR5M10,
ADH7, RPL38, ENTHD1, BCAP29, ISCA1, NAMPT, PXDNL, PCDHA6, MTR, KHDC4, SLC38A1, KLHL41, CHRFAM7A, IL36RN, SAYSD1, RPL37, POSTN, USP26, OR6C3, VCX3B, SCPPPQ1, GOLGA8B, LAMB4, PTRH2, F2RL2,
OR5H15, ACOX2, EXOSC8, ZNF211, CERCAM, DKK2, LOC105378220, DPEP1, SCOC, SPINK1, FAM170B, GBP2, SKA1, TAC1, UBAP1L, OLR1, PALMD, LPAR4, HSFY2, OR5A2, LGALS3, GLRA3, SLC5A10, CCT7, ZNF800,
GSTM1, GSTM5, RRAD, PRADC1, MYH13, DECR1, PLG, ZBTB37, CFI, MAGOHB, TMPRSS11B, DLC1, LRRC70, ZNF674, WASF2, FASLG, RTTN, OR1S1, SAP30, EPB41L5, NBPF26, GSTA3, ZC3H12D, DCTN3, PCDHA11,
TMEM209, ALPK3, OR8H1, STRADB, MMP13, RIOK2, DHX36, SLC10A2, DSCAM, LBP, FNDC7, OR4K17, IMPA1, USP25, LCE1A, OR6C76, DNAJC6, PCDHGA10, LRP1B, METAP2, TAF1A, CYP39A1, LMNTD1, OR9G9, TMEM35A,
SMIM35, NOTCH2NLC, MAP3K4-AS1, SUGCT, RBM25, EBPL, COPS2, PCDHA13, PLA1A, ANKFN1, RPL4, OR2M3, CCDC7, ZBED2, GRAP2, ZNF829, KIF1A, ZNF568, NKX2-8, MACC1, STK35, PTCHD4, PCDH9, FMN2, SIRT5,
GSTM2, RAB9B, ZNF17, STXBP3, OOSP2, ARFIP1, OR8G1, TTR, ANO3, MTFP1, PRR23D2, CZIB, GASK1B, BMAL1, RIMOC1, H2AC11, WASH8P, OR4N4C, F13B, LIMCH1, CLIC5, FEZF1, SFI1, UQCRB, MCU,
OR6F1, RCAN1, RADX, LSM6, OGT, CPA4, ZFAND2B, EPYC, TMEM156, CMSS1, CUBN, OR4S2, ADO, PLCB1, OR5M1, RSPH4A, CXCL13, MRPL58, DCN, FBXL22, PFKM, SALL4, KRTAP19-4, PITRM1, PGBD2,
TAX1BP1, SLC25A46, NXPE1, OR2J1, CASP14, MLANA, TMPRSS4, CSGALNACT2, SLC2A2, ITPRID1, DLGAP3, NOX4, POLR1A, NPL, TECTA, EXOC4, FABP12, SERF1A, SERF1B, KRT20, OR7A10, CARD16, NELL2, PMPCB, RRAGB,
SAA2, FMR1NB, OSTN, ARMCX5-GPRASP2, RAB37, APLP2, B3GLCT, AFG1L, TAFA2, RIN2, ZNF417, OR10Z1, GNAO1, SLC35A3, GDPGP1, CD200R1, ANP32D, RPS27, CYP2C18, AKR1A1, OR51Q1, LXN, TMC3, DBNL, TCF7L2,
NDST4, PARP6, CRYAB, PIGH, SMARCA5, CBLN2, UQCC1, UBXN4, RPL39L, CCDC174, TMC5, ATP7A, SPATA17, FLRT2, SNRNP200, PGK1, KRTAP19-5, LRIG3, LPP, CNTN2, CENPH, EFTUD2, OR4F17, KRTAP27-1, OR6C70,
PANX3, KRT83, EEF1AKMT4-ECE2, ZBED8, NPIPB12, WDHD1, ERC1, RBMY1D, SCN2A, DEPDC7, PLAC8L1, POLR3F, MAP3K19, SEMG2, RAP1B, TMPRSS15, ANXA9, TDO2, SNTG1, PMEL, CASP1, OR8I2, PLIN4, SNRPN, ZDHHC13,
TRHDE, TYW1, CYLC2, BUB1B-PAK6, NPM2, ANKS1A, BCL9, ROS1, IFI30, PRAMEF14, OR5T3, ODAM, OR51I2, SLC39A12, LRRC66, LGI1, EPS8, OR4K2, NME9, PZP, PCDHA1, TAF11, GAPT, OR52E1, OR2T5,
TMLHE, MINDY1, PRUNE1, PRAMEF13, HOPX, VCAM1, GPR171, KRTAP4-1, DDR1, DUXA, CCDC169-SOHLH2, OR10K2, OR2T8, SLC18A1, NEUROD1, DIO2, STX8, LEFTY1, OR4C6, TGFBR3, COL4A2, CFAP52, PPIAP39, ADGRD1, SMAD1,
LIMS1, RNF220, ZFX, CSMD3, NT5C1B-RDH14, KDM3A, RBM41, OR7E24, GP2, KERA, KMO, ABHD4, SIAE, ASCL3, MYRIP, ZC2HC1B, MYO1B, BCHE, IGFL2, AGTRAP, CFAP70, OR6T1, NPNT, TBL1XR1, ARHGEF33,
COG3, CCDC47, JHY, SPMIP7, SLC36A4, IL3RA, CDC5L, WDR74, DDX52, DSPP, MBD3L5, ATG13, CD99, RPL22L1, TFPI, CLDN4, TRIM61, ZSWIM8, DERA, MS4A3, HS6ST3, OR2H2, HMGCR, PLCD4, NEIL3,
DIS3, NIF3L1, EYA1, NMUR2, KCNMB1, SIRPB2, KDELR2, LIPM, LRP12, PPIL3, BHLHE41, ZSCAN32, IFNGR1, FMOD, CAPN7, SHISAL1, DLEC1, PPFIA4, ZNF543, NEK7, CEP78, ARL6IP5, ADAM20, SLC38A11, SLC25A24,
CACYBP, AOX1, RNF43, SLC46A1, ATP6V0E1, PLAUR, GUCA1C, PCDHB14, STIL, IL2, SYNPR, BLM, NEBL, PLN, SLC7A14, H3C13, HLA-DQB2, SRD5A3, PSMB1, TRIML2, PAGE5, PLCL2, CDY1, ABCG1, UGT3A2,
ARL16, HTR4, DNAJB6, PPP1R36, WFDC11, CMTR1, ARRDC3, ZNF518A, GPR158, KRTAP22-2, OR2A14, PTN, NTPCR, HTR3B, IQCF1, ZC3HAV1, AANAT, SELENOI, CCDC170, CHMP4C, INPP4A, LGALS13, CTSG, NACA, NT5DC1,
WDR3, ALDH3B1, TMED7, DVL3, OARD1, RNASE12, WFDC2, CXCR3, ETNPPL, KCNS1, FDCSP, SUN2, SLC7A2, NXF1, PITX2, GRM5, ETV5, TRIM48, MYL6B, OR4C16, RPUSD2, MYOM1, TFPI2, PEX14, NME1-NME2,
CACNG5, NME1, DUSP10, TNKS, CDC123, DDIT4L, LCE1C, RALGPS2, ICE2, SGSM1, FURIN, PLB1, SOCS5, DNAL4, GYG2, CNTN1, MCM3, LSM10, XKR3, AP1AR, IQCF6, GRID2, BCL11B, ITPRID2, TENT2,
MACIR, KDM4F, DRC8, CRNKL1, FGA, STIM2, ANKRD65, KRT1, MRPL47, OR9Q1, CMTM1, ACSM1, NEDD4L, NDUFB5, CTNNB1, MRPL51, PRICKLE1, TMPRSS11D, ZNF852, PEX7, FBXW12, PDE1A, NAIP, FBXO28, LAMTOR3,
ANAPC15, CLEC6A, SAMD9L, SLC25A2, LARGE2, LIPT2-AS1, H3Y2, ZNF117, DLGAP5, AGXT, IFI35, ELMOD1, BDNF, TUSC3, NUDT19, YY2, TDRKH, OR5K3, ERV3-1, ZCCHC8, OR4N2, ART4, SYT1, EPB41L1, EFCAB10,
EFCAB13, MOB4, TRIM5, SIGLEC16, FCRL1, FCRLB, PTHLH, APOBEC2, MUC7, CNGB3, COL17A1, SERPINA9, IL36R, CLEC4G, CPA5, HNRNPC, HOOK3, OXSM, TP53BP2, KLHL7, NXNL2, MRLN, CCDC152, CCDC54, ALAS2,
CLPS, SCP2D1, OR10W1, AZIN2, SEC11C, XPR1, HTN3, SHISA3, KRTAP9-1, RAB7B, ASCL5, SLC25A27, ZC3H11B, ANKRD30B, SLC10A5, SPATA6L, CLCN3, KRT76, PKN1, KCNE4, METTL25, TGFBR2, ZNF614, CCT8, ERN2,
OR5K2, PCDHB3, CXXC4, PI16, RXFP1, ZSCAN5A, RBM11, COX4I1, BOP1, SRR, OR5AL1, ZDBF2, OR4N4, LYRM7, GAPVD1, PRRG4, TVP23B, CDK7, RTF1, GZMH, OR6K6, LECT2, CCR5, CTNNBL1, KRTAP15-1,
GPR82, GDF5, STON1, SMC6, RHNO1, PKHD1, SERPINA7, SHROOM3, TMPRSS3, ASB11, MYH8, PHF24, H3-5, NECTIN3, RESF1, SLC35H1, MAP10, NGLY1, GRIA4, MAB21L3, UGT2B15, ZMIZ2, MAT2B, EFCAB5, TFG,
TFAP2B, SPATS2L, FUS, DEFB114, AK2, SLC30A10, DCAF13, GPRASP1, EYA2, METTL14, GALK2, ZNF765, DNAH11, ABCA6, TCEAL8, RNF6, LEMD3, MLNR, ZNF551, PBOV1, RPE65, SLC22A13, TGIF2LY, TGIF2LX, CD163,
CYP2E1, MAP9, TERF2IP, DEFB103B, PAK4, ZNF772, GCG, CEBPZOS, RPL21, AKNA, SEMA4F, FDXACB1, STATH, MACROH2A1, MCUB, PLAAT4, CMKLR2, OR52N4, FOXN3, COBLL1, INSL4, IGBP1, DEFB132, RGS1, CTAGE8,
SOSTDC1, ZNF519, ZNF596, TEX12, UPF1, SUCNR1, OR5D16, EFCAB3, RBMXL2, ATP6V0A4, NBPF4, OR3A1, OMD, SMNDC1, ANKRD33, EXOSC2, CCDC28A, RERGL, ZNF292, SZT2, OR10G3, PRCP, PPIP5K2, GHRH, MED8,
DGKH, RAVER2, GRPR, CHD1L, AFF1, CRYGS, NUDT12, CA1, FBXO6, RNF103-CHMP3, GPR137B, OR10A3, TM4SF4, PCDHB6, ENPP4, SRI, SLC22A15, RBBP5, GIN1, TLR8, GZMK, HEBP1, CCR8, SOCS4, OR10AG1,
OR10C1, OCLN, DDIAS, PELI2, CATSPERB, LDB2, UBN2, YAP1, UTP4, WDCP, USP18, DBR1, RWDD2A, EED, SIRPA, HSPA1A, SLC13A1, SBDS, MANEA, ACTR10, ZFP69, USO1, LCE2C, SLC19A3, GATM,
AFG2B, ZFP37, TMEM52B, OR9K2, PRPF18, HIGD1B, TECTB, TCHHL1, OR2J2, CCDC141, OR2A42, CRB1, CD1E, E2F7, RB1CC1, APOBEC1, OR2L13, OR5M3, UFSP2, CFH, CHMP4B, HLA-F, PDXP, CYP4X1, CASD1,
CHRNA1, HDGF, LTA4H, CR1L, MAPK8, DDI2, COMMD10, SLC6A11, CEP350, OR4D10, AK4, PRR15L, EXOSC9, CHRM5, MMP8, SLC5A5, LAMP5, CD84, ZNF317, CASR, SETD1A, GALNT1, MAP4K5, MMRN1, CYGB,
TPRX1, OTOL1, LHX6, STEAP2, RAD50, GORASP2, DENND4C, ISY1-RAB43, CPSF6, LY6G6F, BRS3, ZNF235, GYPB, DCUN1D1, KRCC1, ANKEF1, CRISP3, OR4K15, PGBD1, EQTN, MED27, PARP8, KLRC1, RYR1, PTPRB,
SAA2-SAA4, WDR36, AMY1C, TRIT1, DMTF1, UGT2B28, DRAXIN, BCKDHB, ATF7IP, GPSM2, TBC1D8, VSIG1, CNOT11, LIFR, SND1, GBP6, TMOD1, QTRT2, NBDY, YAE1, FAM240B, TCIM, PLAAT1, HJV, CABCOCO1,
H2AC4, CFAP96, LRTM3, ZNF112, RAB33B, OR2T35, KCTD14, RWDD2B, NEIL1, IFNB1, KLK15, ZNF544, RNFT1, STAMBPL1, DHDDS, GLYATL2, OR5T1, RPA3, RNF19A, VAPB, SH2D3A, TECRL, USP38, LDLRAD4, ANXA8L1,
MIPOL1, NDUFAF5, CIB1, ERCC6L, SGIP1, NLRP9, POLR1B, OR4E2, LRTM1, MS4A6A, TMED10, OR6J1, GJB7, SP8, RAC2, PIKFYVE, ERC2, ITGB3BP, ACTR6, GNG10, INSIG1, GPR183, RGPD4, FRRS1, FSCN3,
EEF1E1, SLC39A8, TRIM77, SEC13, FBXO9, NAGK, TNFSF10, SFXN1, NEU3, DRAP1, ARHGAP31, REPS1, PLXDC2, PCDHB8, PCDHB5, UGT1A7, TRIM16, NANOS3, NEK10, NEK11, EXOG, EPAS1, IDH1, USP21, LCE1B,
TRPS1, RBM10, RCOR3, RNF13, TARP, OR6C1, NIPA1, ZNF776, SEMA3A, OR2L8, PIWIL3, CRACR2A, IDS, NPIPB11, OR6S1, ZNF460, HID1, NCAPD2, CNTN6, CDKL4, MBIP, ABCA8, KCND2, PROX1, NOC3L,
MALRD1, ZNF223, PNLIPRP1, ZAR1, ATP5F1B, COQ8A, ZUP1, PLPPR5, SANBR, H4C7, SLC17A2, PATL2, FGG, TRAPPC4, RPS25, VHL, IL33R, B2M, CSPG5, ACLY, GALNT10, SREK1IP1, SLC19A1, MRGPRX2, ELL3,
ELMOD3, FGF5, IL18R1, RAD52, SPX, ARPC4-TTLL3, RBMY1F, RBMY1E, STX4, GTPBP8, METTL23, OR4C15, CA3, SLC9C2, MYBPC1, KHNYN, PRMT3, MOCS2, TOPBP1, SYT15, TTK, FAM237A, KRABD1, GGA2, TRIML1,
ZNF302, IFT88, DIAPH2, SLC35F4, SLC25A38, PLA2G12A, SMIM19, PRR32, PRDM9, LRRK2, ZNF420, ERCC1, PAGE3, MTPAP, DNAJC12, CNKSR2, CTAGE1, STK38L, BTNL8, RNLS, GRINA, ZP4, OR8H2, PRKG2, AK9,
ZNF212, OR56B1, ALG13, WNT5B, IFT57, SNX11, PLS1, ST8SIA5, FARSB, ITPRIPL1, OR2B11, BRPF3, TERF1, ATP8B4, ZBTB33, TRIM43, CRIPT, MYRFL, RGPD1, EPB41, OR10A2, FDX1, ZNF814, SLC4A9, ZFY,
SSTR1, RAB14, SCGB2B2, FLYWCH1, SOX4, TPRN, TMPRSS11A, MEP1A, COX7B, WSCD1, SNX24, TEX101, AMY2B, OR2L5, GJD4, MSH5, RBMS3, POP5, MRPS35, OR6C68, OR51E2, HAO1, PYDC5, SHLD1, LINC02210-CRHR1,
CPAP, OR51C1, ELP5, ELP4, PENK, XIRP2, VWA8, MUC19, PCDHGA2, MFSD11, OR5D18, ADAMDEC1, HDAC8, CTNNA3, PREX2, LRRC41, MPZL2, SLTM, TMEM181, IL12B, WFDC10A, NSG1, LPL, SPINT4, PDE8B,
ATOX1, RNASE2, SCN8A, FAM110A, TMC7, CYSTM1, ATOH1, SPNS1, LCN15, ZNF793, ROBO2, NDUFA9, CC2D2B, ASB18, XCL1, SLC15A5, SGPP2, UGT1A4, MCEE, THAP6, TMEM176B, PAICS, PDE6D, OR5P3, AKAP3,
IMMP1L, TM6SF1, TNFSF13B, PRKCB, PHKA1, FAM174A, ZNF770, SLAMF7, PIWIL2, PM20D2, UBE2E3, CNGA3, L3MBTL3, LYPLAL1, TMEM126A, VN1R2, POMGNT1, FAM13B, SELE, CLXN, CCDC191, CFAP91, RPTN, MAPKAPK5, CAPZA2,
MAPK4, TRIM50, S100A11, CERKL, PIK3C2G, KRTAP13-4, TRIM74, FABP2, ARMC1, HCCS, ATG12, ASPM, RPAP1, ST13, TAS2R9, PCDHB13, AGA, ITFG2, ITFG1, BTRC, ZNF682, CSAG2, LCE3B, PLPP6, ATP23,
SPICP3, ERLN, VPS13A, OR4A47, OR5B3, NFKBID, ZNF33A, ZEB1, MUC13, CDH12, OR2M4, RBAK-RBAKDN, KRTAP19-7, SEMG1, PMP2, PLA2G4A, TSPAN33, SNRPB2, TBC1D23, JPH3, ATP6V1C1, PGM5, TNMD, SDC2, SIMC1,
FTSJ1, ICOS, ZNF354A, B3GALT2, RGL4, UBE2A, ARHGAP11B, TNFSF18, TNIP1, KCNJ2, FFAR4, AADACL2, DUSP19, LRRTM2, NYAP2, CD2, OR5H1, PTPRA, CXCL11, ARMS2, MRPL37, HIVEP2, PRKRIP1, ATRIP, PRRC2C,
OR10H4, CEMIP2, MRNIP, POLGARF, TEX13D, SPATA31G1, ARHGAP11A-SCG5, CCDC172, OPALIN, CASQ1, OR4D2, ALDH5A1, LRRC18, CDCA4, EPGN, PHF8, POU6F2, OR9I1, F2RL1, ZNF621, CMC1, OR10J4, SEH1L, ZBTB35, NACA2,
APOF, OR6C75, P2RX7, IREB2, DEFB112, DEFB113, TBCA, EXOSC3, FOXP3, ATP6V0D2, RNF141, OR52I2, LMCD1, IGF2BP1, AMPD2, KRTAP13-3, RBP4, TRAF5, NABP2, ZNF160, ANK2, CYBRD1, RTP1, OIT3, OR10D3,
MMP27, TRUB1, GCC2, ARPP21, GNAT2, ATF5, PLEKHB2, TAS2R1, FABP4, OR10A7, TP53RK, ZNF207, RAB9A, SPOCK1, PDE6C, PCDHA4, TELO2, LRP10, OR2L2, TIMM21, PIK3CB, SASH1, ADIG, OOSP1, GTF2E1,
POU2F3, GATA6, FPGT-TNNI3K, COMMD8, HOXC13, CLDN12, DDC, STAT4, KAT14, PGAP4, FMC1-LUC7L2, BPNT1, SLC35F5, EFCC1, CFAP126, MNDA, CA5B, OR14J1, CRHBP, NRP2, CFAP47, SH3BGRL, IL20RA, HSD17B13, HDAC2,
KRTAP6-3, GABRP, ALDH1L1, CYP2J2, DDX56, NLRP4, SNX12, MED6, RNASEK, OR8K5, DEFB105B, ETV2, TTC5, PTCD1, HMGN5, RPS6KA6, TMEM71, FAM221A, CES5A, IFI44L, SLMAP, OR13F1, NANOS2, TMEM225, KLHL36,
PIK3CG, ATP12A, SSBP1, FBXW10, GPR85, PALLD, RPN2, COMMD4, ATP5MF, ATP5MF-PTCD1, MCTS2, SPAAR, VCF1, NUP107, GPRC5D, PPP2R3A, KIF20B, ZNF101, SPOPL, AMBP, LEPROTL1, ZFP1, CP, H2AL3

Gene set: ISL2
ISL LIM homeobox 2.  (NCBI Entrez Gene Database, 64843)
Link: https://ncbi.nlm.nih.gov/gene/64843
